Transcription factor: OVOL3 (ovo like zinc finger 3)
Species: Homo sapiens
Database: ChEA3 tissue library, colon
Content: genes co-expressed with the factor in samples of this tissue

Co-expressed genes (300):
HASPIN, TWNK, TSSK5P, GEMIN4, GTF3C4, SRSF2, TMEM201, TRIM28, BYSL, FBXO5, CDT1, CTU2, NUP188, NOL6, RP11-248C1.4, ALYREF, MCM2, RP11-253M7.3, RAC3, NOC2L, POMGNT2, CDC20, LMNB2, UBE2FP3, DPH2,
RRP9, MSTO2P, RP11-216L13.21, MAGEA2B, RAN, RP11-573D15.1, KIF18B, MCM5, H2AX, FEN1, MAGEA2, RRS1, QSOX2, DNAAF5, ZIC5, PRMT5, DDX47, CYCSP10, FANCG, MYC, RP11-243J16.8, POLD1, PRPS1P2, MRTO4, TICRR,
HNRNPA0, GRPEL1, SNRPB, NOP2, COX6B1P5, GRWD1, MCM6, KPNA2, SSRP1, RUVBL2, YRDC, PAICS, MYBBP1A, NUP93, HMGB2, HSP90AB1, PA2G4, KTI12, CCT7, MCM7, PTBP1, NME1, TRAP1, BOP1, MAD2L1,
CDK2, DDX28, UBFD1, UQCC4, CDCA5, CCT8, AC091180.1, HSPD1, PLK1, PDF, NCAPD2, WNT10B, MCM3, BIRC5, PRMT1, GAL, SHMT2, ZNF142, THOP1, UBE2S, KLHL17, TOMM40, GCSH, CCT2, ZMYND19,
IMP4, RPUSD2, PABIR2, RECQL4, POLR3G, ATAD3A, TCEA1P4, TEDC2, POLE3, THOC3, NXT1, U2AF2, CDK4, CCT3, STIP1, UBE2O, KHSRP, ORC1, NKRF, FOXD1, CTC-571O20.1, RAD23B, RP11-231P20.5, MKI67, NAT10,
ARHGAP11A, XRCC6, MAGEA3, PARP1, TYMS, BARHL1, GINS2, MCM4, NPM3, AC037482.2, UTP18, GPS1, MYEOV, SMPD4, ADNP2, USP39, GTSE1, IPO4, DDN, MIEF1, DHX9, PYCR1, MRGBP, EIF5A, FKBP4,
EPOP, C1QBP, MCTS2, PGAM1, SLC3A2, KIF20A, TBCAP3, PLK4, PUF60, RNPS1, CTA-276O3.4, RP11-602M11.4, GTPBP3, ZNHIT2, TBCD, TPX2, AC087350.1, NUCLEOLIN, LAPTM4B, DNMT1, SHCBP1, CAD, PIERCE1, PGAM5, POLR3H,
NCAPG, RP13-685P2.7, MTHFD1L, UNG, SNAPC4, CDC25A, VARS1, MIPEPP1, STMN3, INCENP, LRIT3, RPA1, KREMEN2, PBK, TERT, NME1-NME2, SRRM5, ELAC2, KRTAP2-5P, TPRKBP2, CILP2, FOSL1, GAPDHS, HNRNPL, PPRC1,
PDP1, USP5, PKMP3, H2AZ1, ABCF2, PFAS, GCN1, SMG8, WDR46, LRRC14, PNO1, PGP, ELFN2, PES1, RP11-214K3.5, METRN, MCMBP, FBXO41, NUDT5, NPW, ZIC2, RCC1, PHF13, RP11-216M21.4, RP11-627K11.3,
CDCA4, CCT4, HS6ST2, TSPAN5, SET, NXPH4, AC012314.19, PMPCA, TOMM22, IPO5, NCAPD3, WDR5, EXOSC9, SKA3, LARGE2, TCOF1, SRSF1, EID2, MRM2, SAPCD2, CCNB1, SF3B3, CBX2, YDJC, RBM14,
PHLDA1, MCIDAS, DBIL5P, PNPLA5, CST6, CBX8, ENTR1, RP11-927P21.7, PHF5A, MRPS2, ADISSP, AURKB, RHOQP1, PRPF8, CCDC137, ZNF324, UHRF1, FJX1, EMC8, BP-2171C21.5, ZBTB6, CTXN1, TIMELESS, PSMD3, TFDP1,
GAMT, ABHD16B, FOXD4, LONP1, RFWD3, AASDHPPT, DNAAF3, SLC25A22, GEMIN5, PRPF4, WDR77, MAGEF1, CYB5D1, RP13-672B3.5, CDCA8, FASN, EIF4A1, MRPL58, PROSER2, ESPL1, HPS6, CDK1, ASIC1, RP13-638C3.6, GPAT2
